Staphylococcus Clumping factor A (Stap-coc ClfA)
Therapeutic Target Database, clinical trial target

Gene: Stap-coc ClfA
Synonyms: Fibrinogen-binding protein A; Fibrinogen receptor A; Clumping factor A
Function: Cell surface-associated protein implicated in virulence. Promotes bacterial attachment exclusively to the gamma-chain of human fibrinogen. Induces formation of bacterial clumps, which diminish the ability of group IIA phospholipase A2 to cause bacterial phospholipid hydrolysis and killing. Significantly decreases macrophage phagocytosis possibly thanks to the clumps, clumped bacteria being too large to be phagocytosed. Dominant factor responsible for human platelet aggregation, which may be an important mechanism for initiating infective endocarditis. Enhances spleen cell proliferative response in vitro, contributing significantly to the immunostimulatory activity of S.aureus.

Drugs by highest clinical status
Phase 2: PF-06290510
